# inviable vegetative cell with fragmented nuclear envelope and nuclear pore aggregation in cytoplasm during mitotic telophase

Organism: Schizosaccharomyces pombe
Source: PomBase single-locus phenotype annotations

A cell morphology phenotype in which a vegetatively growing cell is inviable, and has a nuclear envelope that is broken into multiple small fragments and one or more clusters of nuclear pores present in the cytoplasm during mitotic telophase.

Genes whose perturbation gives this phenotype (1):
- pim1 (RCC1 family Ran GEF): pim1-d1 (unknown, Not assayed or wild type, microscopy) PMID:7877997

Identifier: FYPO:0003978
Synonyms: inviable cell with fragmented nuclear envelope and nuclear pore aggregation in cytoplasm during mitotic telophase during vegetative growth; inviable vegetative cell with fragmented nuclear envelope and NPC aggregation in cytoplasm during mitotic telophase; inviable vegetative cell with fragmented nuclear envelope and nuclear pore complex aggregation in cytoplasm during mitotic telophase; lethal; vegetative cell with fragmented nuclear envelope and nuclear pore aggregation in cytoplasm during mitotic telophase
Parent terms: is a abnormal nuclear pore localization; is a inviable vegetative cell with fragmented nuclear envelope during mitotic telophase
